Organism: Homo sapiens
Source: Harmonizome dataset GTEx Tissue-Specific Aging Signatures
Set type: tissue sample
Association: gene-tissue sample associations by differential expression of gene across tissue samples
Measurement: gene expression by RNA-seq

Increased expression (250):
TAB1 ZMAT3 EIF2B1 EIF2B2 ZZEF1 ENPP5 EPN1 SLC6A8 FBRSL1 FGD1 ZFYVE1 EXO5 EHD2 ZDHHC7 ZER1 EIF2D SZRD1 TAB2 MSX1 FAR2 TRIM69 MIR100HG SYNJ2 MIER1 FEZ2
FEZ1 MTHFD1 SLC9A7P1 MICAL3 MICAL2 ZDHHC4 VPS11 EIF5 SFTPD EPS8 TACC2 TACC1 FBXW4 TNS1 METTL22 METTL2B MTA1 EPM2A SLC43A1 FBLIM1 ESPN TMX2P1 TRAM2 MICALL1 EP400
TES EPHX2 EPHX1 EIF5B EML5 EML1 MID1 MYEF2 FBXO9 VAMP1 MTERF3 FAXC MIB2 MIR193BHG ELP1 UTP25 EPRS1 MINDY3 MYG1 TMOD2 USP5 SERTAD4-AS1 SPTAN1 FAXDC2 MIR497HG
MIPEP TMPRSS9 FDX2 METTL26 TENT4B ELN-AS1 ZKSCAN8P1 MUC20P1 MTATP8P1 FBXW10B TENT5B ENTREP2 ENTREP3 ENTREP1 MTSS2 SLF2 ENTR1 TENT5A TFF3 MIR133A1HG TACR2 MTFR1L SF3A1 EID1 MRS2
MYH11 SYVN1 TFEB TFE3 MUL1 MTMR7 MTMR9 MEX3B MRPL36 MRPL34 MRPL35 VDAC2 VDAC3 SLC48A1 MRPS33 MYO18A METTL5 METTL8 MSH6 IGF1R EOGT MTMR11 MTMR12 MRPL38 VASH1
MRPL49 EPS15L1 MFSD12 ZFPM2 ERCC3 MRAS ENTPD1 SYNPO MROH7 MYADM SLC45A1 SLC45A4 MRPL18 MRPL10 ENOX1 EMX2 ELOF1 FBXO31 MGRN1 ERICH2 MUS81 VANGL1 EMX2OS ZFAND2B SYNM
ZFPL1 SYNE1 ESYT2 MXI1 MTFR1 TGFB1I1 SFRP2 FBF1 ELP5 EXD2 EXD3 SERPINB8 MRGPRF ESPNL MEIS2 SETBP1 ENO1 MIPEPP3 VPS13A FBXL14 EHMT2 USP9X EIF4EBP1 FBXO45 ZFP91
ENO2 FBXL22 MXRA7 SLC4A2 SLC4A7 SYNPO2 FCHSD2 FAT3 MRPS2 MRPS6 MRPS17 ERGIC1 MRPS26 SESTD1 MYO9B MIF4GD EXOC3 VEGFB SETD3 METTL21A FBRS EIF2S3 ELL3 ESD FAT4
ZFX MSRB3 MYO9A EPHB3 MTHFD2L ERC1 ZFYVE26 TERF1 MTURN MTX3 ZFAND3 MRPL22 MRPL24 VCL SYNDIG1 FBXL15 ETV6 MYL9 EPPK1 SETD1A MYLIP EIF4ENIF1 ZFP64 ZFP69 EIF4E3
VAPA VAPB MGST3 SETMAR ENTPD1-AS1 MEPCE EPHA1-AS1 ZHX3 EXOSC5 MYLK-AS1 EPDR1 ZFYVE19 MST1L EIF3B TEX30 ENKD1 MSH4 EVC MTRR SZT2 SLC8A2 SLC8A1 TFDP2 EPN2 MRPS25

Decreased expression (250):
SMPDL3A HPDL IER3 IER2 HES4 IFNAR2 HYAL2 HHIP-AS1 HMGN2P5 IFI44L IL17RA HIF1A HNRNPA1L2 SNAP23 HOMER1 HMGCR HAVCR2 HELLS HLCS HRH2 HMGCLL1 SLFN13 HTR7 HMGXB3 SLC6A1
IFITM1 IDH1 SLC46A2 IKBKE HAGLR SNAP25 HEXA SLC44A1 SNORA44 SLC43A2 HLA-DRB5 HLA-DRB6 HLA-DRB1 SLC37A2 IL2RA SLC39A11 SLC39A10 HLA-DPA1 HMG20A IKZF2 SLC44A2 SLC44A3 IFI6 SLC39A6 SLC39A4
SLC39A8 HENMT1 HAS3 HSBP1L1 HERPUD1 HPGD HCST SLC3A2 SMIM5 SMIM3 HMGN1 IKZF3 SNRPF HEPFAL HIP1R HR IGSF22 HCP5 IFNGR2 IFNGR1 HSPA6 HSPA7 SMTNL2 SMTNL1 HS2ST1
HSH2D SLC41A3 HEYL HEY2 HEY1 SLC44A3-AS1 HROB SLC49A3 H3-3B H2AJ HEXD H1-4 SLC49A4 SLC8B1 HOTTIP HPSE HPS5 IGFLR1 SMC5 SMG1P6 SNRK HAPLN3 HLA-DRA IDO1 SLPI
SLC50A1 SNX20 IL1RAPL1 SLFN12 IL12RB1 ICA1 SLC4A11 IFI27L2 IL27RA SMIM10L2A SNCA HID1 HIVEP3 HIVEP2 IL1RN IL1R1 IL1R2 ID1 ID3 ID2 HNRNPKP4 SLC9A3 SLC9A2 SLC9A1 IFITM2
HDAC10 HIPK2 IL36R IL33R HSD17B7 HSD17B4 HSD17B2 SNAPC1 HCK IL15 IL18 IL1B SNCG HK2 SLC47A1 HOXD4 SLC52A3 HELB HSD17B14 HSD17B12 SLCO2A1 SNHG8 SNHG7 IFI44 HSPA13
HOGA1 HOOK1 IL20RA HMGCS2 HMGCS1 HLA-DOB SLCO2B1 SLC38A5 HSD11B2 IFI30 HMGB3 SLC35F2 HLA-F HLA-A HLA-B HES1 HLA-DMB IL18RAP HOXB13 HMGN2P15 SLC38A1 SLC38A2 HOXA5 HERC6 SNCAIP
IGSF3 IGSF1 IGSF6 IGSF9 SLC4A8 SLC4A3 HOTAIRM1 HS6ST3 HS6ST2 HNMT HOXA1 GCNT4 SMAD6 IKZF1 SLFN5 ICAM1 ICAM2 ICAM5 SNX10 IFITM10 HOMEZ SLX1A HMGB2 IL10RB IL10RA
HLA-DMA IGDCC4 HELZ2 IFI27 HIGD1B HBEGF HOXA-AS2 IL18R1 HYMAI SLC38A4 IL23A SNAI1 SNAI2 HOXB7 HOXB6 HOXB3 HOXB9 HOXB8 SLC8A3 IDI2-AS1 HHIP SLC40A1 NHERF1 HS3ST1 HS3ST2
IL13RA1 HSD17B7P2 HS3ST3A1 HHAT HILPDA HOXD-AS2 IGFBP3 IGFBP2 SNHG17 SNHG16 HCAR2 SNHG9 SMAGP HECW1 HS3ST3B1 SMOX HLA-E SLC7A7 HLA-C SLC7A8 IFI16 IL1RAP IER5L HMOX1 SMAD3

Gene list: GTEx Bladder 20-29 vs 40-49
aging signature described by "GTEx [Tissue] [Background Age] vs [Sample Age]" (Genotype Tissue Expression)
